Organism: Canis lupus familiaris
Source: Gene Ontology annotations
Aspect: molecular function
Evidence codes: IEA electronic annotation; ISS sequence or structural similarity

Genes annotated directly (1):
- RAPGEF2 (Rap guanine nucleotide exchange factor 2): enables, ISS

Genes annotated directly: enables, IEA (15):
- CDC25C (cell division cycle 25C)
- DAZAP2 (DAZ associated protein 2)
- ENTREP3 (endosomal transmembrane epsin interactor 3)
- KIF20B (kinesin family member 20B)
- NDFIP1 (Nedd4 family interacting protein 1)
- NDFIP2 (Nedd4 family interacting protein 2)
- NFE2 (nuclear factor, erythroid 2)
- PRRG4
- SCNN1A (sodium channel epithelial 1 subunit alpha)
- SCNN1B (sodium channel epithelial 1 subunit beta)
- SCNN1G (sodium channel epithelial 1 subunit gamma)
- TP63 (tumor protein p63)
- TRAF4 (TNF receptor associated factor 4)
- TREX1 (three prime repair exonuclease 1)
- WBP1

GO term: WW domain binding
Binding to a WW domain of a protein, a small module composed of 40 amino acids and plays a role in mediating protein-protein interactions via proline-rich regions.
Identifier: GO:0050699
Parent terms: is a protein domain specific binding
